Gene group: Proteasome regulatory particle atpases (RPT)
Species: Drosophila melanogaster
Database: FlyBase gene groups
Identifier: FBgg0001557
Parent terms: subgroup of Proteasome regulatory particle subunits (PSM19S); subgroup of Polypeptide conformation isomerases (PCISO)

Members (9):
Rpt3 Rpt4R Rpt5 Rpt1 Rpt2 Rpt4 Rpt3R Rpt6 Rpt6R
